Organism: Danio rerio
Source: FishEnrichr library GO Biological Process GeneRIF
Set type: genes linked to the term through PubMed papers that mention both

Genes (20):
- tmem65 (transmembrane protein 65)
- mmp11a (matrix metallopeptidase 11a)
- wwtr1 (WW domain containing transcription regulator 1)
- crb2b (crumbs cell polarity complex component 2b)
- mlc1 (modulator of VRAC current 1)
- cdh5 (cadherin 5)
- serpinh1b (serpin peptidase inhibitor, clade H (heat shock protein 47), member 1b)
- nme2b.1 (NME/NM23 nucleoside diphosphate kinase 2b, tandem duplicate 1)
- nme2b.2 (NME/NM23 nucleoside diphosphate kinase 2b, tandem duplicate 2)
- mmp11b (matrix metallopeptidase 11b)
- nme2a (NME/NM23 nucleoside diphosphate kinase 2a)
- crb3a (crumbs cell polarity complex component 3a)
- gja1b (gap junction protein alpha 1b)
- crb2a (crumbs cell polarity complex component 2a)
- 192346
- crb1 (crumbs cell polarity complex component 1)
- clrn1 (clarin 1)
- pals1a (protein associated with LIN7 1, MAGUK p55 family member a)
- ctbp1 (C-terminal binding protein 1)
- ctbp2l (C-terminal binding protein 2, like)

Set: protein localization to cell junction (GO:1902414)
